Apocrypta bakeri: curated Gene Ontology annotations
Source: UniProt-GOA
Evidence codes: IPI physical interaction

identical protein binding (molecular function, GO:0042802)
- Or2 (Odorant receptor): enables, IPI with UniProtKB:B0FAQ4 PMID:30111839
